Organism: Homo sapiens
Source: Enrichr library Orphanet Augmented 2021
Set type: genes associated with a disease
Resource: http://www.orphadata.org/

Genes (102):
- ABCB11 (ATP binding cassette subfamily B member 11)
- CRP (C-reactive protein)
- CFHR4 (complement factor H related 4)
- UGT1A9 (UDP glucuronosyltransferase family 1 member A9)
- CYP4A11 (cytochrome P450 family 4 subfamily A member 11)
- CFHR2 (complement factor H related 2)
- ITIH3 (inter-alpha-trypsin inhibitor heavy chain 3)
- SLCO1B1 (solute carrier organic anion transporter family member 1B1)
- PON1 (paraoxonase 1)
- SERPINA7 (serpin family A member 7)
- AGXT (alanine--glyoxylate aminotransferase)
- ITGA1 (integrin subunit alpha 1)
- ADH1A (alcohol dehydrogenase 1A (class I), alpha polypeptide)
- CFHR5 (complement factor H related 5)
- CYP2C9 (cytochrome P450 family 2 subfamily C member 9)
- ALDOB (aldolase, fructose-bisphosphate B)
- DPT (dermatopontin)
- GC (GC vitamin D binding protein)
- FMO3 (flavin containing dimethylaniline monoxygenase 3)
- ABI3BP (ABI family member 3 binding protein)
- BHMT2 (betaine--homocysteine S-methyltransferase 2)
- AGXT2 (alanine--glyoxylate aminotransferase 2)
- KNG1 (kininogen 1)
- SLC17A2 (solute carrier family 17 member 2)
- PALMD (palmdelphin)
- OR10J6P (olfactory receptor family 10 subfamily J member 6 pseudogene)
- AKR1C4 (aldo-keto reductase family 1 member C4)
- PON3 (paraoxonase 3)
- HP (haptoglobin)
- AGMO (alkylglycerol monooxygenase)
- FETUB (fetuin B)
- OTC (ornithine transcarbamylase)
- AKR1C2 (aldo-keto reductase family 1 member C2)
- LBP (lipopolysaccharide binding protein)
- DCN (decorin)
- APCS (amyloid P component, serum)
- CP (ceruloplasmin)
- RGN (regucalcin)
- NNMT (nicotinamide N-methyltransferase)
- TM4SF4 (transmembrane 4 L six family member 4)
- AGTR1 (angiotensin II receptor type 1)
- HSD11B1 (hydroxysteroid 11-beta dehydrogenase 1)
- ADH1B (alcohol dehydrogenase 1B (class I), beta polypeptide)
- DMGDH (dimethylglycine dehydrogenase)
- SLC2A2 (solute carrier family 2 member 2)
- F9 (coagulation factor IX)
- ABCA6 (ATP binding cassette subfamily A member 6)
- ASPN (asporin)
- PLG (plasminogen)
- IL1R1 (interleukin 1 receptor type 1)
- MBL2 (mannose binding lectin 2)
- CCND2P1 (cyclin D2 pseudogene 1)
- CCL14 (C-C motif chemokine ligand 14)
- AADAC (arylacetamide deacetylase)
- GBP7 (guanylate binding protein 7)
- ABCA8 (ATP binding cassette subfamily A member 8)
- C1S (complement C1s)
- C8B (complement C8 beta chain)
- CYP2A6 (cytochrome P450 family 2 subfamily A member 6)
- CFHR1 (complement factor H related 1)
- C2 (complement C2)
- CYP3A4 (cytochrome P450 family 3 subfamily A member 4)
- IGFBP7 (insulin like growth factor binding protein 7)
- GGT5 (gamma-glutamyltransferase 5)
- F13B (coagulation factor XIII B chain)
- C3 (complement C3)
- DPYS (dihydropyrimidinase)
- ADH1C (alcohol dehydrogenase 1C (class I), gamma polypeptide)
- CFH (complement factor H)
- ANGPTL3 (angiopoietin like 3)
- SLC17A1 (solute carrier family 17 member 1)
- HAO2 (hydroxyacid oxidase 2)
- AKR1C1 (aldo-keto reductase family 1 member C1)
- SERPINC1 (serpin family C member 1)
- TDO2 (tryptophan 2,3-dioxygenase)
- SEC16B (SEC16 homolog B, endoplasmic reticulum export factor)
- C8A (complement C8 alpha chain)
- AFM (afamin)
- ECM2 (extracellular matrix protein 2)
- RTP3 (receptor transporter protein 3)
- C6 (complement C6)
- APOC3 (apolipoprotein C3)
- HABP2 (hyaluronan binding protein 2)
- ACOT12 (acyl-CoA thioesterase 12)
- SAA4 (serum amyloid A4, constitutive)
- MTND4P20 (MT-ND4 pseudogene 20)
- ACSM5 (acyl-CoA synthetase medium chain family member 5)
- F11 (coagulation factor XI)
- CFHR3 (complement factor H related 3)
- ITIH1 (inter-alpha-trypsin inhibitor heavy chain 1)
- UGT1A4 (UDP glucuronosyltransferase family 1 member A4)
- C3P1 (complement 3 precursor pseudogene)
- CFI (complement factor I)
- CYP8B1 (cytochrome P450 family 8 subfamily B member 1)
- PRG4 (proteoglycan 4)
- CFB (complement factor B)
- UGT2B4 (UDP glucuronosyltransferase family 2 member B4)
- C9 (complement C9)
- C1R (complement C1r)
- PLSCR4 (phospholipid scramblase 4)
- HAO1 (hydroxyacid oxidase 1)
- C7 (complement C7)

Set: Dense deposit disease ORPHA:93571
